# Ccnk (cyclin K)

Organism: Mus musculus
Source: TransmiR v3, ChIP-seq

Level 1: binding at a predicted promoter (2):
- mmu-mir-7669
- mmu-mir-101c

Level 2: binding at a promoter supported by high-throughput data (2):
mmu-mir-6915 mmu-mir-6914
